# abnormal glial cell apoptosis

Organism: Mus musculus
Source: Mouse Genome Informatics, Mammalian Phenotype annotations of single-gene genotypes

change in the timing or the number of glial cells undergoing programmed cell death

Genes whose perturbation gives this phenotype (3):
- Galc (galactosylceramidase): Galc<twi>/Galc<twi> PMID:10374755
- Trem2 (triggering receptor expressed on myeloid cells 2): Trem2<tm1(KOMP)Vlcg>/Trem2<tm1(KOMP)Vlcg> PMID:28077724
- Tlr4 (toll-like receptor 4): Tlr4<Lps-d>/Tlr4<Lps-d> PMID:15879150

Further genes annotated to more specific terms (4):
- Pycr2 (pyrroline-5-carboxylate reductase family, member 2)
- Cntf (ciliary neurotrophic factor)
- Tnfrsf21 (tumor necrosis factor receptor superfamily, member 21)
- Tenm4 (teneurin transmembrane protein 4)

Identifier: MP:0010170
Synonyms: abnormal glia apoptosis
Parent terms: is a abnormal apoptosis; is a abnormal glial cell physiology
Child terms with annotated genes: abnormal oligodendrocyte apoptosis (4)
